lung lymphoma
Homo sapiens, Harmonizome dataset DISEASES Text-mining Gene-Disease Association Evidence Scores

Set type: disease
Association: gene-disease associations from automated text-mining of biomedical literature
Measurement: association by text-mining

Genes (13):
- MALT1 (MALT1 paracaspase)
- CD19 (CD19 molecule)
- PAX5 (paired box 5)
- PAX2 (paired box 2)
- CD22 (CD22 molecule)
- SMUG1 (single-strand-selective monofunctional uracil-DNA glycosylase 1)
- BCL6 (BCL6 transcription repressor)
- CD79A (CD79a molecule)
- IL1A (interleukin 1 alpha)
- CD5 (CD5 molecule)
- B2M (beta-2-microglobulin)
- ALB (albumin)
- F8 (coagulation factor VIII)
